Atg8 activating enzyme activity
Schizosaccharomyces pombe, Gene Ontology annotations

Catalysis of the activation of the small ubiquitin-related modifier APG8, through the formation of an ATP-dependent high-energy thiolester bond.

Identifier: GO:0019779
Synonyms: APG7
Parent terms: is a ubiquitin-like modifier activating enzyme activity
Aspect: molecular function
Evidence codes: IBA biological aspect of ancestor

Genes annotated directly (1):
- atg7 (activating enzyme Atg7p): enables, IBA
